P2Y purinoceptor 4 (P2RY4)
Therapeutic Target Database, discontinued target

Gene: P2RY4
Synonyms: Uridine nucleotide receptor; UNR; P2Y4; P2P; NRU
Function: Receptor for UTP and UDP coupled to G-proteins that activate a phosphatidylinositol-calcium second messenger system. Not activated by ATP or ADP.

Drugs by highest clinical status
Discontinued in Phase 3: INS 316 (agonist)
Investigative: CTP (agonist); ITP (agonist); 2-amino-uridine-5'-monophosphate (agonist); MRS2927 (agonist); MRS4062 (agonist); N4-phenylethoxycytidine-5'-triphosphate (agonist); (N)methanocarba-UTP (agonist); UTPgammaS (agonist); PPADS (antagonist)
